Structure: presumptive cercus
Species: Drosophila melanogaster
Database: Alliance of Genome Resources curated wild-type expression
Description: Region of the anal primordium of the genital disc that will develop into a cercus (anal plate) (Chen and Baker, 1997).
Identifier: FBbt:00110676
Synonyms: presumptive anal plate
Parent terms: is a anlage; part of anal primordium

Genes expressed here (1):
- Ndg (Nidogen): (embryonic stage 12, immunohistochemistry) PMID:30567930; (embryonic stage 11, immunohistochemistry) PMID:30567930
